# brucine N-oxide

Organism: Homo sapiens
Source: Probes & Drugs

Targets (5):
- CHRM2 (cholinergic receptor muscarinic 2): allosteric modulator
- CHRM4 (cholinergic receptor muscarinic 4): allosteric modulator, neutral
- CHRM5 (cholinergic receptor muscarinic 5): allosteric modulator
- CHRM3 (cholinergic receptor muscarinic 3): neutral, allosteric modulator
- CHRM1 (cholinergic receptor muscarinic 1): allosteric modulator, neutral
